Organism: Mus musculus
Source: Mouse Genome Informatics, Mammalian Phenotype annotations of single-gene genotypes

Genes whose perturbation gives this phenotype (2):
- Sst (somatostatin): Sst<tm1Ute>/Sst<tm1Ute> PMID:15735748
- Il18 (interleukin 18): Il18<tm1Aki>/Il18<tm1Aki> PMID:16959946

Phenotype: hyperchlorhydria
increased hydrochloric acid content of the gastric secretions
Identifier: MP:0008002
Parent terms: is a abnormal digestive secretion
